autophagy: increased (sirolimus)
Saccharomyces cerevisiae S288C, Saccharomyces Genome Database phenotype annotations

Parent terms: is a autophagy: increased

Genes whose perturbation gives this phenotype (2):
- PTC1 (type 2C protein phosphatase PTC1): null, classical genetics, elevated temperature (38°C), increased autophagic flux based on an increase in vacuolar processing of GFP-Atg8 when subjected to  PMID:37042757
- TMA19 (Tma19p): null, classical genetics, increased cleavage of GFP-Atg8, increased Pho8Δ60 activity, increased GFP-Atg8 in vacuole observed 2 PMID:31936125
